Organism: Homo sapiens
Source: Alliance of Genome Resources disease annotations
Evidence codes: IAGP association of genotype and phenotype; IEA electronic annotation

Associated genes (1):
- SH2D1A (SH2 domain containing 1A): implicated, IAGP | implicated via orthology, IEA based on Sh2d1a (Mmu)

Disease: X-linked lymphoproliferative syndrome 1
A lymphoproliferative syndrome characterized by severe immune dysregulation after viral infection that may manifest as severe or fatal mononucleosis, acquired hypogammaglobulinema, hemophagocytic lymphohistiocytosis, and/or malignant lymphoma and that has material basis in X-linked mutation in the SH2D1A gene on chromosome Xq25.
Identifier: DOID:0060705
Synonyms: SH2D1A-RELATED CONDITION; X-LINKED LYMPHOPROLIFERATIVE DISEASE DUE TO SH2D1A DEFICIENCY; XLP1
Parent terms: is a lymphoproliferative syndrome; is a X-linked recessive disease
